microRNA set: INPP5F
Species: Homo sapiens
Database: miEAA, NPInter precursor

microRNAs (1):
- hsa-mir-30c-1
